Growth hormone receptor signaling
Homo sapiens, miEAA, miRPathDB Reactome mature

microRNAs (16):
- hsa-miR-135a-5p
- hsa-miR-9-3p
- hsa-miR-221-3p
- hsa-miR-181a-5p
- hsa-miR-6846-3p
- hsa-miR-223-3p
- hsa-miR-584-5p
- hsa-miR-19a-3p
- hsa-miR-550a-3p
- hsa-miR-29b-1-5p
- hsa-miR-145-5p
- hsa-miR-5581-3p
- hsa-miR-152-3p
- hsa-miR-371b-3p
- hsa-miR-4643
- hsa-miR-1181
